# positive regulation of interleukin-1 alpha production

Organism: Bos taurus
Source: Gene Ontology annotations
Aspect: biological process
Evidence codes: IEA electronic annotation; ISS sequence or structural similarity

Any process that activates or increases the frequency, rate, or extent of interleukin-1 alpha production.

Genes annotated directly (1):
- S100A13 (S100 calcium binding protein A13): involved in, ISS; IEA

Identifier: GO:0032730
Synonyms: positive regulation of IL-1 alpha production; up regulation of interleukin-1 alpha production; up-regulation of interleukin-1 alpha production; upregulation of interleukin-1 alpha production
Parent terms: is a regulation of interleukin-1 alpha production; is a positive regulation of interleukin-1 production
Regulates: positively regulates interleukin-1 alpha production
